regulation of lipid metabolic process
Homo sapiens, Harmonizome dataset GO Biological Process Annotations 2023

Any process that modulates the frequency, rate or extent of the chemical reactions and pathways involving lipids. (Gene Ontology, GO_0019216)

Link: http://amigo.geneontology.org/amigo/term/GO_0019216
Set type: biological process
Association: gene-biological process associations from curated gene annotations
Measurement: association by literature curation

Genes (55):
- ABCA2 (ATP binding cassette subfamily A member 2)
- ABCA7 (ATP binding cassette subfamily A member 7)
- ADGRF1 (adhesion G protein-coupled receptor F1)
- ADGRF5 (adhesion G protein-coupled receptor F5)
- ADIPOR1 (adiponectin receptor 1)
- ANGPTL8 (angiopoietin like 8)
- APOC1 (apolipoprotein C1)
- APOC2 (apolipoprotein C2)
- APOC3 (apolipoprotein C3)
- BBS4 (Bardet-Biedl syndrome 4)
- C1QTNF2 (C1q and TNF related 2)
- CAV1 (caveolin 1)
- CCDC3 (coiled-coil domain containing 3)
- CERS2 (ceramide synthase 2)
- CIDEB (cell death inducing DFFA like effector b)
- DISP3 (dispatched RND transporter family member 3)
- EDF1 (endothelial differentiation related factor 1)
- FGFR4 (fibroblast growth factor receptor 4)
- GNB3 (G protein subunit beta 3)
- GPS2 (G protein pathway suppressor 2)
- HNF4A (hepatocyte nuclear factor 4 alpha)
- ID2 (inhibitor of DNA binding 2)
- IL1B (interleukin 1 beta)
- IRS2 (insulin receptor substrate 2)
- LACTB (lactamase beta)
- MACROH2A1 (macroH2A.1 histone)
- MBOAT7 (membrane bound acylglycerophosphatidylinositol O-acyltransferase MBOAT7)
- MID1IP1 (MID1 interacting protein 1)
- NCOA2 (nuclear receptor coactivator 2)
- NPC2 (NPC intracellular cholesterol transporter 2)
- NR1D1 (nuclear receptor subfamily 1 group D member 1)
- NR1D2 (nuclear receptor subfamily 1 group D member 2)
- OPA3 (outer mitochondrial membrane lipid metabolism regulator OPA3)
- PANK2 (pantothenate kinase 2)
- PCK1 (phosphoenolpyruvate carboxykinase 1)
- PLCG2 (phospholipase C gamma 2)
- PLPP1 (phospholipid phosphatase 1)
- PPARA (peroxisome proliferator activated receptor alpha)
- PPARD (peroxisome proliferator activated receptor delta)
- PPARG (peroxisome proliferator activated receptor gamma)
- PRKAG2 (protein kinase AMP-activated non-catalytic subunit gamma 2)
- PSAP (prosaposin)
- PSAPL1 (prosaposin like 1)
- RARRES2 (retinoic acid receptor responder 2)
- RNF213 (ring finger protein 213)
- RORA (RAR related orphan receptor A)
- RORC (RAR related orphan receptor C)
- RUBCNL (rubicon like autophagy enhancer)
- SERPINA3 (serpin family A member 3)
- SIRT6 (sirtuin 6)
- THRSP (thyroid hormone responsive)
- TIPE3 (TNF alpha induced protein 8 like 3)
- TM6SF2 (transmembrane 6 superfamily member 2)
- TREM2 (triggering receptor expressed on myeloid cells 2)
- ZFP69 (ZFP69 zinc finger protein)
